Organism: Homo sapiens
Source: Harmonizome dataset COMPARTMENTS Text-mining Protein Localization Evidence Scores
Set type: cellular component
Association: protein-cellular component associations from automated text-mining of biomedical literature
Measurement: association by text-mining

Genes (51):
- PPP4C (protein phosphatase 4 catalytic subunit)
- PPP4R2 (protein phosphatase 4 regulatory subunit 2)
- PPP4R3A (protein phosphatase 4 regulatory subunit 3A)
- PPP4R1 (protein phosphatase 4 regulatory subunit 1)
- PTPA (protein phosphatase 2 phosphatase activator)
- MAP4K1 (mitogen-activated protein kinase kinase kinase kinase 1)
- PPP4R3B (protein phosphatase 4 regulatory subunit 3B)
- CCDC6 (coiled-coil domain containing 6)
- BRSK1 (BR serine/threonine kinase 1)
- PPME1 (protein phosphatase methylesterase 1)
- FBXW8 (F-box and WD repeat domain containing 8)
- PPP2CA (protein phosphatase 2 catalytic subunit alpha)
- ZMYND10 (zinc finger MYND-type containing 10)
- IRS4 (insulin receptor substrate 4)
- CUL7 (cullin 7)
- GEMIN4 (gem nuclear organelle associated protein 4)
- MYO5C (myosin VC)
- PPP6C (protein phosphatase 6 catalytic subunit)
- PPP3CC (protein phosphatase 3 catalytic subunit gamma)
- ATR (ATR checkpoint kinase)
- CRTC2 (CREB regulated transcription coactivator 2)
- PPP5C (protein phosphatase 5 catalytic subunit)
- PPP2CB (protein phosphatase 2 catalytic subunit beta)
- MAF1 (MAF1 negative regulator of RNA polymerase III)
- VRK1 (VRK serine/threonine kinase 1)
- PPP3CB (protein phosphatase 3 catalytic subunit beta)
- PPEF1 (protein phosphatase with EF-hand domain 1)
- PPP3CA (protein phosphatase 3 catalytic subunit alpha)
- PPP1CB (protein phosphatase 1 catalytic subunit beta)
- PPP1CC (protein phosphatase 1 catalytic subunit gamma)
- WNK4 (WNK lysine deficient protein kinase 4)
- HMOX2 (heme oxygenase 2)
- PDP1 (pyruvate dehydrogenase phosphatase catalytic subunit 1)
- DDX20 (DEAD-box helicase 20)
- PPP1CA (protein phosphatase 1 catalytic subunit alpha)
- HAP1 (huntingtin associated protein 1)
- NDEL1 (nudE neurodevelopment protein 1 like 1)
- ATM (ATM serine/threonine kinase)
- CLCA1 (chloride channel accessory 1)
- PLK2 (polo like kinase 2)
- PLK1 (polo like kinase 1)
- SMAD5 (SMAD family member 5)
- JUN (Jun proto-oncogene, AP-1 transcription factor subunit)
- DNAJC5 (DnaJ heat shock protein family (Hsp40) member C5)
- FEN1 (flap structure-specific endonuclease 1)
- CDK1 (cyclin dependent kinase 1)
- SMN2 (survival of motor neuron 2, centromeric)
- MAPK8 (mitogen-activated protein kinase 8)
- HDAC3 (histone deacetylase 3)
- TRAF6 (TNF receptor associated factor 6)
- BANF1 (barrier to autointegration nuclear assembly factor 1)

Gene list: protein phosphatase 4 complex
The complex formed by the catalytic subunit of protein phosphatase 4 plus a regulatory subunit. (Gene Ontology, GO_0030289)
